# Fanconi anemia complementation group A

Organism: Homo sapiens
Source: Alliance of Genome Resources disease annotations
Evidence codes: IAGP association of genotype and phenotype; IEA electronic annotation

A Fanconi anemia that has material basis in homozygous or compound heterozygous mutation in the FANCA gene on chromosome 16q24.

Associated genes (1):
- FANCA (FA complementation group A): implicated via orthology, IEA based on Fanca (Mmu) | implicated, IAGP

Identifier: DOID:0111095
Synonyms: FANCA; FANCA-RELATED CONDITION; FANCONI ANEMIA, GROUP A
Parent terms: is a autosomal recessive disease; is a Fanconi anemia
